GO term: prephenate dehydrogenase (NADP+) activity
Species: Escherichia coli K-12
Database: Gene Ontology annotations
Description: Catalysis of the reaction: NADP+ + prephenate = (4-hydroxyphenyl)pyruvate + CO2 + NADPH.
Identifier: GO:0004665
Parent terms: is a oxidoreductase activity, acting on the CH-CH group of donors, NAD or NADP as acceptor
Aspect: molecular function
Evidence codes: IEA electronic annotation

Genes annotated directly (1):
- tyrA (fused chorismate mutase/prephenate dehydrogenase): enables, IEA
